Organism: Mus musculus
Source: Mouse Genome Informatics, Mammalian Phenotype annotations of single-gene genotypes

Genes whose perturbation gives this phenotype (15):
- Arfgef1 (ARF guanine nucleotide exchange factor 1): Arfgef1<Gt(CSH465)Byg>/Arfgef1<Gt(CSH465)Byg> PMID:28414797
- Arhgap35 (Rho GTPase activating protein 35): Arhgap35<tm1Jset>/Arhgap35<tm1Jset> PMID:11044403
- Bhlhe22 (basic helix-loop-helix family, member e22): Bhlhe22<tm1Meg>/Bhlhe22<tm1Meg> PMID:22284184
- Celsr3 (cadherin, EGF LAG seven-pass G-type receptor 3): Celsr3<tm1Agof>/Celsr3<tm1Agof> PMID:15778712
- Draxin (dorsal inhibitory axon guidance protein): Draxin<tm1Htnk>/Draxin<tm1Htnk> PMID:19150847
- Epha4 (Eph receptor A4): Epha4<tm1Byd>/Epha4<tm1Byd> PMID:9789074
- Fbxo45 (F-box protein 45): Fbxo45<tm1Kei>/Fbxo45<tm1Kei> PMID:19398581
- Fzd3 (frizzled class receptor 3): Fzd3<tm1Nat>/Fzd3<tm1Nat> PMID:12351730
- Gli3 (GLI-Kruppel family member GLI3): Gli3<Pdn>/Gli3<Pdn> PMID:2323034
- Hesx1 (homeobox gene expressed in ES cells): Hesx1<tm1Icar>/Hesx1<tm1Icar> PMID:9620767; Hesx1<tm3Jpmb>/Hesx1<tm3Jpmb> PMID:19093031
- Klf7 (Kruppel-like transcription factor 7 (ubiquitous)): Klf7<tm1Rmz>/Klf7<tm1Rmz> PMID:15964824
- Map3k12 (mitogen-activated protein kinase kinase kinase 12): Map3k12<Gt(RRN366)Byg>/Map3k12<Gt(RRN366)Byg> PMID:17901218
- Mycbp2 (MYC binding protein 2, E3 ubiquitin protein ligase): Mycbp2<tm1.1Adia>/Mycbp2<tm1.1Adia> PMID:17901218
- Tmem67 (transmembrane protein 67): Tmem67<tm1Dgen>/Tmem67<tm1Dgen> PMID:23283079
- Tubb2b (tubulin, beta 2B class IIB): Tubb2b<brdp>/Tubb2b<brdp> PMID:23727838

Phenotype: absent anterior commissure
absence of a round bundle of nerve fibers that crosses the midline of the brain near the anterior limit of the third ventricle
Identifier: MP:0008227
Synonyms: absent Ac; absent commissura anterior; absent commissure anterior
Parent terms: is a abnormal anterior commissure morphology
